Organism: Homo sapiens
Source: Harmonizome dataset DISEASES Text-mining Gene-Disease Association Evidence Scores
Set type: disease
Association: gene-disease associations from automated text-mining of biomedical literature
Measurement: association by text-mining

Genes (1079):
SDHB, SDHD, SDHC, GAST, SST, ENO2, NANOG, SYP, SHH, PRL, AFP, CHGA, KLF4, PTCH1, MEN1, SOX2, CD99, SDHAF2, PGLS, EWSR1, PPP1R12A, TMEM127, GLI1, SDHA, SMO,
NLRP7, TP53, NES, FUT4, RET, GFAP, PPY, CSH2, SUFU, CSH1, POU5F1, POMC, FLI1, MYCN, ALPG, ALPP, ALPL, TRH, VIP, KHDC3L, NF1, CALCA, POU5F1B, KCTD11, OTX2,
NCAM1, CDKN1C, B3GAT1, GLI2, TG, ATOH1, PROM1, SSTR2, ASCL1, SALL4, KRT7, KRT20, NOTCH1, GCG, SMARCB1, INS, IGF1, SMUG1, CTNNB1, INHA, PTCH2, CTSC, DND1, NGF, CD34,
MYC, ATP12A, ATP4A, HIC1, GHRH, PSG9, FGF2, MTOR, BMP4, PDGFRA, EGFR, GRP, FN1, MAP2, IGF2, NGFR, UTF1, MNX1, HRAS, ZIC1, CCND1, ERBB2, CDX2, CCND2, NR0B1,
PTEN, PCNA, AKT1, FGF4, GATA4, SSTR5, TIMM8B, MGMT, LGALS1, GPC3, AIP, NTS, SDHAF1, DRD2, PTPRC, FANCL, TERT, CRIPTO, CDH1, CALB2, CDKN1A, ZFP42, CDKN2A, STRA8, NOTCH2,
INSM1, NOTCH2NLA, DNMT3B, EPAS1, AVP, MSI1, MYOG, CENPV, CCK, DPPA3, SOX17, AXIN1, ERBB4, MDM2, KLK8, MIB1, NANOS2, DES, CASP8, RBFOX3, SOX1, RASSF1, SAG, SSTR1, FGF1,
MLANA, NKX2-1, DMRT1, CASP3, ERBB3, GRIN2B, FSTL5, BMI1, EGLN1, DDX3X, REST, PHLDA2, BIRC5, HDAC9, NKAPD1, THY1, MYOD1, SNED1, IGF1R, MB, NUMBL, PTH, STAT3, CGB3, CD44,
CGB8, PATZ1, MAX, LEFTY2, GNRH1, PAX6, RB1, NTRK3, ELOA2, DDX4, DNMT3L, TH, CRH, PPM1D, BMP2, SMARCA4, TGFB1, TFAP2C, SSR2, HOXB5, DPYSL5, ISL1, OTX1, NLRP2, ADGRF3,
PRPF39, ARHGAP36, HPDL, CWC27, LGALS7, BARHL1, NOCT, SSTR4, HES3, RPH3AL, SSTR3, SFRP1, GLI3, PARP1, GRIN3B, CNTN5, DAZL, ESR1, FAXDC2, IRS1, PNMA2, KCTD21, GLYCTK, KDM6A, ZZEF1,
WT1, CLDN6, PRDM13, PTHLH, GDF7, NEUROD1, KDM6B, MCAM, DMBT1, CDKN1B, KMT2B, HBA2, PHF19, DPPA4, NKX2-2, NME6, PAX2, ZMYM3, CD68, ZNF597, SNRPN, IDH1, HOXA1, VEGFA, EPB41L4A,
HMGA1, GDNF, EEF1A1P6, SAP18, CD9, FOS, THAP11, BAX, CDH2, CDK6, MET, TCF4, MKI67, SRP72, RBP2, STARD7, NANOS3, TOP1, ZC2HC1B, FOXA2, HOXA7, HLA-A, CREBZF, ELF5, TFPI2,
ZNF367, ZG16, ERAS, HNF4A, PAX3, GDF3, PLEKHH1, RNF130, HBA1, KLF10, GATA6, NAP1L1, TESK1, SSR1, GRIK4, NTF3, CYP26A1, APRT, TNFSF10, MXI1, BCL2L1, OR4C12, NCOA3, S100P, EN1,
SOX10, SLAMF6, DDC, CHGB, KRT18, CRX, HGFAC, H3-3B, H3-3A, PSG1, PIDD1, TNC, MYCL, DDX24, MMP9, CCAR1, RPS6KB1, KRAS, SOX9, IL2, CALM1, HLA-G, SRRM4, WNT2B, LONP1,
EGLN3, SOX4, DPPA5, INA, FZD8, ALG9, C9orf78, PAX8, DNTT, RNF7, TMEM108, BSG, TGIF2, MMP2, FASLG, ELAVL2, EDF1, NID1, PGM1, NRBP2, KCTD6, AGO2, KIF1B, SLITRK3, H2AC20,
H2AC18, H2AC19, ITGA2, ALB, HES1, HRH2, CALM3, PSMD8, CALM2, GJA1, CNMD, NEO1, NOG, HLA-B, BRD4, SUZ12, OLIG2, CDKN2C, TICAM2, SMARCC2, VHL, IDH2, NPS, DCX, DICER1,
GPC4, SCGB3A1, GRM4, B2M, RARB, NAP1L5, FLT1, EEF1A1, ERV3-1, DLK1, MECOM, TIMP3, VIM, DAXX, TEAD4, NEFM, H3-7, KRT5, COXFA4L2, CLDN24, STAT2, IL13RA2, BCOR, GPER1, SERPINB6,
TSKS, CDK4, SAMD3, F8, MCM7, GNAS, CGB7, WNT3A, AP2A1, MAPT, CGB5, CYS1, SCTR, MAP4, HOXA3, CDKN2D, PTTG1, DDIT4L, APC2, SCG2, MCRIP2, SMAD4, HDAC1, ZNF638, PRDM14,
MELK, NR6A1, KIT, NRAS, IGHV3-30, ELAVL3, PDGFB, CFLAR, FOXG1, POFUT2, ANKRD12, ZIC4, FAM131B, ENO1, BCL2, OVCA2, AURKB, NEUROD2, EZH2, GLB1, NF2, UTY, MMP12, GRIN3A, PLG,
AURKA, ATRX, NHLH1, HLA-C, LGI1, PYY, PAX7, FH, LCK, PYGM, ABCG2, GSK3B, DPYSL3, YAP1, SKP1, ACP3, FZD1, SRY, AKNA, HIF3A, ELOA3P, MCM9, FOXN3, CCNB1, DSP,
HLA-E, GH1, DIS3L, DAPK1, CTNNA2, GRN, PAEP, GSTP1, CDK2AP2, TFRC, NMB, ID2, UBE2J1, HAUS3, DNAJC10, GRPR, HOXA5, HOXB6, NECTIN3, SRC, SLITRK2, MED14, DPH1, SHC1, SPINT2,
KRT8, MIR183, NMBR, FOXF1, GH2, PLEKHG3, ADCYAP1, TUBG2, MUC6, TAC1, GPS2, ATP2B3, MYF5, ZNF157, TSC2, NFATC2IP, MUC2, EMB, ALPK3, FGF8, PIK3CA, KDM7A, LIG3, MUC5B, FBXO15,
IHH, WDR20, FGFR1, TAF7, HIF1A, ZNF215, PIWIL1, DKK1, PCGF2, PLAGL1, JUN, ARFGAP2, CADPS, FBXW10, LINC00207, JKAMP, HSPE1, ACHE, PRKAR1A, NPY, JAG2, GAS7, SLITRK4, ZIC2, KITLG,
MAGEA3, GFI1B, SLITRK5, TFCP2L1, PSG6, HOXB3, NEURL1, FSCN1, ABCB1, TNFRSF10D, RASGRF1, ZIC5, ATOH7, TSPY1, PRKN, TTF1, TRHR, SMARCD2, BTRC, RARS1, LIFR, SAGE1, ZIC3, MAGEA1, NEUROD4,
CETN3, FZD2, TGFB2, PPP2R1B, PELO, PTER, MXD4, PIH1D2, PDYN, RAG2, TYRO3, IFNA1, NEUROG1, TP73, LRP6, F3, MAD2L1P1, BDNF, SMAD2, GRIA1, PDGFRB, CTCF, SCG5, ESR2, CRABP2,
ARID1A, SIM1, MSH6, SNTG1, INHBE, AMPH, ASPM, WIF1, DOCK6, MEIS1, ZNF296, ZBTB16, PPP1CC, FOXD3, ABO, HMGA2, KIAA1549, RHO, KRT19, BUB1, PMS2, SEM1, TSPY3, TSPY10, PSG2,
SMS, CSF1, MBP, KLF2, APPBP2, MAGEA8, BHLHE23, PGF, LGALS3, ATM, GNRH2, HSD3B1, MAGEA4, FREM3, IGFBP3, MAD2L1, CGRRF1, SLC5A7, PDPN, ACVR1, CCND3, ESRRB, NEUROG3, THBS1, RWDD3,
TRO, CDH11, SNAI2, C11orf58, GRIN1, MNT, HORMAD1, SLC43A1, RHCE, SLITRK6, SOHLH2, LYAR, BRAF, GLUL, DNMT1, RAC1, RNF26, KRT14, TUBG1, RHD, OXA1L, EMX2, ANXA5, RASGEF1A, CCT6A,
MTA1, ARHGAP20, EVX2, CDC27, ADCY2, BACC1, MXD3, GRIN2D, TBX6, F13B, RPL30, TROAP, NLRP5, AZU1, PLCZ1, C8G, TBX3, DNAH8, MLH1, CSF2, WNT1, SRPX2, UBE2G1, GAGE1, FABP3,
ZNF521, DPPA2, REN, TEK, STC1, DDX42, NECTIN2, CD226, TSHR, FANCD2, CD276, GPX7, NODAL, SLC26A4, NAPSA, RNH1, TIA1, WASF2, PTPN22, CAPZA1, ENPP2, CLIC1, FRRS1L, PPM1A, HERC5,
MRGPRD, SRGAP2, MAS1, PAGE5, PSG5, ZFP57, GPC1, SGCE, SRA1, MGAT4A, GZMB, KIF7, HAS1, PCTP, KISS1, KDELR1, UBIAD1, EBAG9, POLK, TLE4, SRGAP3, PTPRJ, NSG2, PPP2R2A, CSHL1,
LNPEP, STK24, ANOS1, HSD17B6, CLEC3B, STK26, MEFV, IGFBP1, OR10A4, SDC3, CAPN1, MMP23B, RASA1, PZP, DUOXA1, ELP1, SYN2, GALP, PROK1, KLK7, PRIMA1, DCN, USP1, F2R, CALD1,
CTNNA3, FOXJ1, TMEM245, PAK4, LALBA, CLEC2A, SYN3, NMS, ZNF436, PEG3, BTG2, CTNNA1, PALLD, PITX2, SERPINA7, FTL, FTH1, PI3, RAET1E, SHF, TIMP2, PAPPA, MGAT5, DYNC1I2, POLL,
ITIH4, KISS1R, KDM5A, WIPF2, ARHGEF4, FUT9, FANCB, ARHGEF3, RRM2, AVPR2, RFC2, CSF1R, PEG10, PKNOX1, BTG4, LIPE, ESD, SLC67A1, HOXD12, PHC1, CASP10, CACNA1F, IGFBP7, DIXDC1, RASIP1,
ZNF185, RBBP7, LARS1, TTC12, TNFRSF25, TWIST2, GBX2, BANK1, SLK, NUMA1, FES, VEZF1, ROM1, GPC6, BCL2L10, MAGEB2, ANGPT2, WNT8A, RPL34, ENPEP, FKBP9, EED, ZFYVE1, ST8SIA4, FKBP7,
GSTM2, IL6R, YY1, ANGPT1, SH3BP5, SH2B3, STX3, FKBP3, WNT8B, NEFL, ADAM12, EMP3, RHAG, HIVEP3, FKBP6, LAMB1, IFNLR1, GRIK2, RARG, TMEM51, ARHGEF9, CDC123, KDM1A, DEFB104B, PARVA,
PPP1CA, ELOVL6, TIE1, THRA, PGK1, HOXB1, CEACAM1, PDP1, PAK1, YARS1, IMMT, FKBP2, WNT9B, NR2C2, MLC1, PRMT5, ELOA, GLYR1, DVL3, GFRA1, ATF7IP, MALL, NME7, EOMES, POU4F2,
KPNA2, APEH, PIK3IP1, INHBC, GPC5, GANC, FUCA1, HLA-DPB2, PES1, CGGBP1, MESD, KMT5C, CRABP1, CCL15, CDH6, MUC4, DEFB105B, ARID3A, PAPSS1, PTF1A, GRIN2C, STX4, FKBP10, PCDH7, RGS1,
PTN, MESP1, PIWIL4, PODXL, FGF5, RRAS, LIF, KMT5B, TRDN, TBX18, P4HA2, NEK2, RAN, ERCC3, H4C3, H4C2, H4C1, H4C6, H4C5, H4C4, H4C12, H4C11, H4C9, H4C8, H4C15,
H4C14, H4C13, H4C16, RPE65, GJD2, HOXB4, PITX1, CREG1, PARG, CXCL14, SUPT20H, PTPN13, NR5A1, GAS1, ACVR2A, NR5A2, PRSS21, GPI, RARA, IFNA21, DDX3Y, NCAN, SRGN, MESP2, IRX1,
HELT, RUNX1, IFNA17, TCL1A, ESRP1, INHBB, MUC3A, EIF2B1, PTPRS, HAND1, MFRP, GATA2, NR3C1, HPRT1, WNT11, PPP1CB, CXCL11, TAF8, NOBOX, COL10A1, H2AC8, H2AC4, CUL1, S100A6, GRIN2A,
GABRB3, PADI4, CHEK2, CPT1A, SOX3, SALL2, LEFTY1, DNER, STEAP3, PAX4, FUT1, GCM1, GCH1, IRX3, ABCB6, MIR146A, INPP4B, PURA, DLX6, FGFR2, CT45A1, NME1, NRL, ELSPBP1, FKBP5,
USP4, PTGES, CAPRIN2, SLC3A2, CETN2, ECEL1, PIAS2, TF, PVALB, TNNT2, MYL12B, TERF1, SHOX2, EREG, TNFSF8, AMACR, PTPRB, WNT2, SERPINB1, TNFRSF10A, HSD17B1, CHFR, SYCP3, DHDH, THBD,
LRBA, ZMIZ1, ACOT7, ID4, LYZ, GJA4, HSD17B1P1, LAP3, APH1A, FICD, KLF11, HCN1, ST14, ERAP1, SEBOX, WNT10A, RCVRN, SGCA, LEP, B3GAT2, SIN3A, HPN, EPCAM, PREP, PPP4C,
LRPAP1, HPGD, CDH16, ID3

Gene set: germ cell and embryonal cancer
A germ cell cancer that is derived_from a mixture of germs cells and embryonal cells. (Human Disease Ontology, DOID_3095)
